Cell type: Myeloid cell, Lung
Species: Mus musculus
Database: CellMarker 2.0
Cell Ontology: CL:0000763
Papers: SINCERA: A Pipeline for Single-Cell RNA-Seq Profiling Analysis. PLoS computational biology 2015 (PMID 26600239) | Building and Regenerating the Lung Cell by Cell. Physiological reviews 2019 (PMID 30427276) | Single cell RNA analysis identifies cellular heterogeneity and adaptive responses of the lung at birth. Nature communications 2019 (PMID 30604742)
Tissue: Lung
Condition: normal

Marker genes (67):
- Arhgdib (Rho, GDP dissociation inhibitor beta): single-cell sequencing (PMID 26600239)
- Fcer1g (Fc receptor, IgE, high affinity I, gamma polypeptide): review (PMID 30427276); single-cell sequencing (PMID 26600239)
- Ncf2 (neutrophil cytosolic factor 2): single-cell sequencing (PMID 26600239)
- Runx1 (runt related transcription factor 1): single-cell sequencing (PMID 26600239)
- Igsf6 (immunoglobulin superfamily, member 6): single-cell sequencing (PMID 26600239)
- Rassf4 (Ras association (RalGDS/AF-6) domain family member 4): single-cell sequencing (PMID 26600239)
- Sirpa (signal-regulatory protein alpha): single-cell sequencing (PMID 26600239)
- Bcl2a1d (B cell leukemia/lymphoma 2 related protein A1d): single-cell sequencing (PMID 26600239)
- Lilrb4a (leukocyte immunoglobulin-like receptor, subfamily B, member 4A): reported as Lilrb4; single-cell sequencing (PMID 26600239)
- Mrc1 (mannose receptor, C type 1): single-cell sequencing (PMID 26600239)
- Csf2rb (colony stimulating factor 2 receptor, beta, low-affinity (granulocyte-macrophage)): single-cell sequencing (PMID 26600239)
- Unc93b1 (unc-93 homolog B1, TLR signaling regulator): single-cell sequencing (PMID 26600239)
- Dab2 (disabled 2, mitogen-responsive phosphoprotein): single-cell sequencing (PMID 26600239)
- Clec7a (C-type lectin domain family 7, member a): single-cell sequencing (PMID 26600239)
- Apobec1 (apolipoprotein B mRNA editing enzyme, catalytic polypeptide 1): single-cell sequencing (PMID 26600239)
- Cst3 (cystatin C): single-cell sequencing (PMID 26600239)
- Milr1 (mast cell immunoglobulin like receptor 1): single-cell sequencing (PMID 26600239)
- Cd19 (CD19 antigen): experiment (PMID 30604742)
- Lgmn (legumain): single-cell sequencing (PMID 26600239)
- Cd3g (CD3 antigen, gamma polypeptide): experiment (PMID 30604742)
- Ifi203 (interferon activated gene 203): single-cell sequencing (PMID 26600239)
- Fermt3 (fermitin family member 3): single-cell sequencing (PMID 26600239)
- Ly86 (lymphocyte antigen 86): single-cell sequencing (PMID 26600239)
- Trem2 (triggering receptor expressed on myeloid cells 2): single-cell sequencing (PMID 26600239)
- Cybb (cytochrome b-245, beta polypeptide): review (PMID 30427276); single-cell sequencing (PMID 26600239)
- Ccl9 (C-C motif chemokine ligand 9): single-cell sequencing (PMID 26600239)
- Ctsb (cathepsin B): single-cell sequencing (PMID 26600239)
- Apoe (apolipoprotein E): single-cell sequencing (PMID 26600239)
- Pycard (PYD and CARD domain containing): single-cell sequencing (PMID 26600239)
- Irag2 (inositol 1,4,5-triphosphate receptor associated 2): reported as Lrmp; single-cell sequencing (PMID 26600239)
- Ctss (cathepsin S): review (PMID 30427276); single-cell sequencing (PMID 26600239)
- Adap2os (ArfGAP with dual PH domains 2, opposite strand): reported as Gm11206; single-cell sequencing (PMID 26600239)
- Laptm5 (lysosomal-associated protein transmembrane 5): single-cell sequencing (PMID 26600239)
- Fth1 (ferritin heavy polypeptide 1): single-cell sequencing (PMID 26600239)
- Efhd2 (EF hand domain containing 2): single-cell sequencing (PMID 26600239)
- Cd86 (CD86 antigen): single-cell sequencing (PMID 26600239)
- Ifi204 (interferon activated gene 204): single-cell sequencing (PMID 26600239)
- Ptprc (protein tyrosine phosphatase receptor type C): experiment (PMID 30604742); single-cell sequencing (PMID 26600239)
- Tpd52 (tumor protein D52): single-cell sequencing (PMID 26600239)
- Trpv2 (transient receptor potential cation channel, subfamily V, member 2): single-cell sequencing (PMID 26600239)
- Csf1r (colony stimulating factor 1 receptor): single-cell sequencing (PMID 26600239)
- Fcgr2b (Fc receptor, IgG, low affinity IIb): review (PMID 30427276); single-cell sequencing (PMID 26600239)
- F13a1 (coagulation factor XIII, A1 subunit): single-cell sequencing (PMID 26600239)
- Cd68 (CD68 antigen): single-cell sequencing (PMID 26600239)
- Tyrobp (TYRO protein tyrosine kinase binding protein): single-cell sequencing (PMID 26600239)
- Cd53 (CD53 antigen): review (PMID 30427276); single-cell sequencing (PMID 26600239)
- Rac2 (Rac family small GTPase 2): single-cell sequencing (PMID 26600239)
- Clec4a2 (C-type lectin domain family 4, member a2): single-cell sequencing (PMID 26600239)
- Ncf4 (neutrophil cytosolic factor 4): single-cell sequencing (PMID 26600239)
- Spi1 (Spi-1 proto-oncogene): experiment (PMID 30604742)
- Cotl1 (coactosin like F-actin binding protein 1): single-cell sequencing (PMID 26600239)
- Ifi207 (interferon activated gene 207): reported as AI607873; single-cell sequencing (PMID 26600239)
- Ctsd (cathepsin D): single-cell sequencing (PMID 26600239)
- Ctsc (cathepsin C): single-cell sequencing (PMID 26600239)
- Fyb1 (FYN binding protein 1): single-cell sequencing (PMID 26600239)
- Lcp2 (lymphocyte cytosolic protein 2): review (PMID 30427276); single-cell sequencing (PMID 26600239)
- Lyz2 (lysozyme 2): single-cell sequencing (PMID 26600239)
- Tlr2 (toll-like receptor 2): single-cell sequencing (PMID 26600239)
- Alox5ap (arachidonate 5-lipoxygenase activating protein): single-cell sequencing (PMID 26600239)
- Uckl1 (uridine-cytidine kinase 1-like 1): single-cell sequencing (PMID 26600239)
- Fcgr1 (Fc receptor, IgG, high affinity I): single-cell sequencing (PMID 26600239)
- Hexa (hexosaminidase A): single-cell sequencing (PMID 26600239)
- Ptafr (platelet-activating factor receptor): single-cell sequencing (PMID 26600239)
- Slfn2 (schlafen 2): single-cell sequencing (PMID 26600239)
- Ms4a6c (membrane-spanning 4-domains, subfamily A, member 6C): single-cell sequencing (PMID 26600239)
- Ms4a6d (membrane-spanning 4-domains, subfamily A, member 6D): single-cell sequencing (PMID 26600239)
- Coro1a (coronin, actin binding protein 1A): single-cell sequencing (PMID 26600239)
